Organism: Homo sapiens
Source: Probes & Drugs

Targets (12):
- HTR1D (5-hydroxytryptamine receptor 1D): biochemical pActivity 6.93
- REP: biochemical pActivity 5.73
- HTR1A (5-hydroxytryptamine receptor 1A): biochemical pActivity 6.93
- ADRA1D (adrenoceptor alpha 1D): biochemical pActivity 6.29
- HTR2C (5-hydroxytryptamine receptor 2C): biochemical pActivity 4.76
- HTR2B (5-hydroxytryptamine receptor 2B): biochemical pActivity 4.76
- HTR2A (5-hydroxytryptamine receptor 2A): biochemical pActivity 4.76
- HTR1B (5-hydroxytryptamine receptor 1B): biochemical pActivity 6.93
- HTR1F (5-hydroxytryptamine receptor 1F): biochemical pActivity 6.93
- ADRA1A (adrenoceptor alpha 1A): biochemical pActivity 6.29
- ADRA1B (adrenoceptor alpha 1B): biochemical pActivity 6.29
- HTR5A (5-hydroxytryptamine receptor 5A): biochemical pActivity 6.67

Compound: PD180700
